ubiquitin ligase complex scaffold activity
Caenorhabditis elegans, Gene Ontology annotations

The binding activity of a molecule that brings together an ubiquitin ligase and an ubiquitin ligase-substrate adaptor, permitting those molecules to function in a coordinated way.

Identifier: GO:0160072
Parent terms: is a protein complex scaffold activity
Aspect: molecular function
Evidence codes: IBA biological aspect of ancestor

Genes annotated directly: enables, IBA (6):
cul-6 cul-3 cul-1 cul-2 cul-5 cul-4
